Gene list: mitochondrial outer membrane
Species: Homo sapiens
Database: Harmonizome dataset COMPARTMENTS Text-mining Protein Localization Evidence Scores
Description: The outer, i.e. cytoplasm-facing, lipid bilayer of the mitochondrial envelope. (Gene Ontology, GO_0005741)
Set type: cellular component
Association: protein-cellular component associations from automated text-mining of biomedical literature
Measurement: association by text-mining

Genes (241):
TOMM40, VDAC1, TOMM20, BAX, HK1, VDAC2, MAOB, BCL2L1, MFN2, MAOA, VDAC3, CYB5A, CISD1, STAR, TSPO, TOMM7, SAMM50, TOMM5, MFN1, DNM1L, TIMM23, KMO, HK2, DIABLO, BCL2,
GDAP1, CYB5B, SYNJ2BP, MAVS, MFF, AIFM1, TOB1, GK, ENDOG, TOMM22, BCL2L11, CPT1A, MARCHF5, TIMM50, HTRA2, RHOT1, PLSCR3, DBI, CASP9, CASP3, PPIF, MTX1, GPAM, APAF1, SUOX,
MTX2, CASP8, MOCOS, ACBD3, RIGI, DNM1, USP30, CISD2, MGST1, IMMT, MTCH2, GIMAP5, BNIP3, DHFR, CPT2, MTARC1, TOMM70, GPAT2, TP53, CHKB, TIMM17A, MTCH1, CPT1C, OPA1, PKLR,
PARL, HSP90AA1, MTARC2, HSPA4, PRKN, DECR1, QTRT2, NME4, TIMM10, PINK1, SIAH3, PKM, TOMM34, ANKS3, ERI1, TOMM40L, CKMT1B, NLRX1, MLXIP, TIMM22, NME3, GSTM2, CYB5R3, AKAP1, FIS1,
MDH2, MDH1, DNAH8, ABCB6, MRPL47, PPP2R5E, DNAJC11, TEX2, PLS3, THBS3, RNF185, ARMCX3, SOD2, C1QTNF6, XIAP, HCCS, ANKS6, NME2, TIMM9, CDS2, STARD4, SH3GLB1, BID, NEU4, SFXN1,
TIMM8A, PRUNE2, CHCHD4, POMC, GDAP1L1, GHITM, OAT, IRF3, GFER, CKMT1A, SLC7A14, RHBDL1, RAB6B, CELSR3, TIMM13, PDZD8, STARD7, CKMT2, ATAD3A, HUWE1, BAD, TRAK1, VPS39, FUNDC1, CASP2,
TAFAZZIN, FAM162A, BCL2A1, SCCPDH, FGD4, KRAS, QTRT1, GALNT2, CKB, PISD, IGF2BP3, ASPG, FKBP8, PLA2G1B, MGARP, VCP, B4GALNT2, GLRX2, DMPK, GOT2, GATB, CYP11B2, BAK1, PPP2R2B, ATP5PO,
CDSN, ESYT2, HTR6, PLEKHA1, HSPA8, AKT1, GRK4, STARD6, DYNLT4, PCTP, APOE, DENR, BRWD1, ATP6V1D, CYB5R2, MX2, MB, ILF2, ACOT12, ATCAY, GZMB, RMDN3, CYB5R1, PPIC, HSPA1L,
CDIPT, ANXA5, AK2, WSB1, ALB, SEPTIN4, INS, GCK, LRRK2, NT5E, KYAT1, SLC25A4, RNF43, NGF, RNF5, OTC, SLC25A17, SACK1H, COX4I1, FOSL2, BECN1, STARD3, HSPA9, HSD3B1, PARP1,
GPX5, PIGL, CKM, GPX4, DNAJA2, GAPDH, BPIFA1, NUAK2, RALBP1, MRPS12, SYNJ2, LIAS, KPTN, TNFSF10, ABCB8, GPX1
